Organism: Homo sapiens
Source: DSigDB
Evidence: text mining of abstracts

Genes named with it (10):
- ISYNA1 (inositol-3-phosphate synthase 1): PMID 21259327, 21259327, 24333323, 20594414, 20925384
- GCH1 (GTP cyclohydrolase 1): PMID 21640798, 24568596, 20371137, 22316420, 22365976, 20431930
- PRL (prolactin): PMID 19852949, 20410200, 19887760, 22068739, 21824206, 22800691
- SLC6A3 (solute carrier family 6 member 3): PMID 20382201, 20382201, 24568596, 23512420, 22389194, 23123945
- CASP3 (caspase 3): PMID 22638860, 23842035, 23523781, 21867746, 24719552, 20594414
- SLC7A1 (solute carrier family 7 member 1): PMID 23827667, 21078384, 19680807, 22089932, 20925384
- BBS9 (Bardet-Biedl syndrome 9): PMID 24630022, 19854602, 21598515, 24401416, 19751698
- BDNF-AS (BDNF antisense RNA): PMID 19914295, 23240151, 21740919, 21816512, 24726471
- MAOB (monoamine oxidase B): PMID 23353756, 23353756, 22760093, 20407462, 22385498, 23043306
- COMT (catechol-O-methyltransferase): PMID 20407462, 22815336, 20617305, 22650063, 24148813, 23613951

Compound: 3,4-Dihydroxyphenylacetic acid
